Organism: Rattus norvegicus
Source: Gene Ontology annotations
Aspect: biological process
Evidence codes: IBA biological aspect of ancestor; IEA electronic annotation; IMP mutant phenotype; ISO sequence orthology; ISS sequence or structural similarity

Genes annotated directly (13):
- Atm (ATM serine/threonine kinase): acts upstream of or within, ISO | involved in, IEA; ISO
- Atr (ATR checkpoint kinase): acts upstream of or within, ISO | involved in, IBA; IEA; ISO
- Cdc5l (cell division cycle 5-like): involved in, ISS; ISO
- Cep63 (centrosomal protein 63): involved in, ISS
- Chek1 (checkpoint kinase 1): acts upstream of or within, ISO | involved in, IEA; ISS; ISO
- Chek2 (checkpoint kinase 2): involved in, IMP PMID:10435585
- E2f1 (E2F transcription factor 1): involved in, ISS; IEA; ISO
- Hus1 (HUS1 checkpoint clamp component): acts upstream of or within, ISO | involved in, IEA; ISO
- Prpf19 (pre-mRNA processing factor 19): involved in, ISS; ISO
- Rad1 (RAD1 checkpoint DNA exonuclease): involved in, IEA; IBA; ISO
- Rhno1 (RAD9-HUS1-RAD1 interacting nuclear orphan 1): involved in, IEA; IBA
- Ufl1 (Ufm1-specific ligase 1): involved in, ISS; ISO
- Usp28 (ubiquitin specific peptidase 28): involved in, ISS; IBA; ISO

Genes annotated directly: involved in, IEA (5):
Rad9b Atrip Rad17 Eif2ak4 Dot1l

Genes annotated directly: involved in, IEA; ISO (11):
- Clspn (claspin)
- Donson (DNA replication fork stabilization factor DONSON)
- Dtx3l (deltex E3 ubiquitin ligase 3L)
- Ercc6 (ERCC excision repair 6, chromatin remodeling factor)
- Gnb1l (G protein subunit beta 1 like)
- Lyn (LYN proto-oncogene, Src family tyrosine kinase)
- Map3k20 (mitogen-activated protein kinase kinase kinase 20)
- Parp9 (poly (ADP-ribose) polymerase family, member 9)
- Rad9a (RAD9 checkpoint clamp component A)
- Stk38 (serine/threonine kinase 38)
- Topbp1 (DNA topoisomerase II binding protein 1)

Genes annotated directly: involved in, ISO (24):
Clock, H2ac1, H2ac10, H2ac12, H2ac18, H2ac20, H2ac21, H2ac23, H2ac25, H2ac4, H2aj, H2ax, Hinfp, Hist1h2ac, Hist1h2af, Hist1h2ah, Hist1h2ai, hist1h2ail2, Hist1h2al1, Hist1h2an, Hist2h2aa2, Ints7, LOC100910554, Tiprl

Genes annotated directly: acts upstream of or within, ISO (5):
Nbn Mapk14 Tipin Ptpn11 Trex1

Shown not to apply (20):
- H2ac1 : acts upstream of or within, ISO
- H2ac10 : acts upstream of or within, ISO
- H2ac12 : acts upstream of or within, ISO
- H2ac18 : acts upstream of or within, ISO
- H2ac20 : acts upstream of or within, ISO
- H2ac21 : acts upstream of or within, ISO
- H2ac23 : acts upstream of or within, ISO
- H2ac25 : acts upstream of or within, ISO
- H2ac4 : acts upstream of or within, ISO
- H2aj : acts upstream of or within, ISO
- H2ax : acts upstream of or within, ISO
- Hist1h2ac : acts upstream of or within, ISO
- Hist1h2af : acts upstream of or within, ISO
- Hist1h2ah : acts upstream of or within, ISO
- Hist1h2ai : acts upstream of or within, ISO
- hist1h2ail2 : acts upstream of or within, ISO
- Hist1h2al1 : acts upstream of or within, ISO
- Hist1h2an : acts upstream of or within, ISO
- Hist2h2aa2 : acts upstream of or within, ISO
- LOC100910554 : acts upstream of or within, ISO

Further genes annotated to more specific terms (59):
- Atf2 (activating transcription factor 2)
- Taok2 (TAO kinase 2)
- Eme2 (essential meiotic structure-specific endonuclease subunit 2)
- Taok1 (TAO kinase 1)
- Syf2 (SYF2 pre-mRNA-splicing factor)
- Msh2 (mutS homolog 2)
- Rfwd3 (ring finger and WD repeat domain 3)
- Foxn3 (forkhead box N3)
- Timeless (timeless circadian regulator)
- Rps27l (ribosomal protein S27-like)
- Brcc3dc (BRCA1/BRCA2-containing complex, subunit 3, domain containing)
- Fancd2 (FA complementation group D2)
- Brcc3 (BRCA1/BRCA2-containing complex subunit 3)
- Cdk5rap3 (CDK5 regulatory subunit associated protein 3)
- Babam2 (BRISC and BRCA1 A complex member 2)
- Plk1 (polo-like kinase 1)
- Mrnip (MRN complex interacting protein)
- Wac (WW domain containing adaptor with coiled-coil)
- Uimc1 (ubiquitin interaction motif containing 1)
- Muc1 (mucin 1, cell surface associated)
- Creb3l1 (cAMP responsive element binding protein 3-like 1)
- Mre11 (MRE11 double strand break repair nuclease)
- Abraxas1 (abraxas 1, BRCA1 A complex subunit)
- Sde2 (spliceosome associated SDE2)
- Prkdc (protein kinase, DNA-activated, catalytic subunit)
- Taok3 (TAO kinase 3)
- Trim39 (tripartite motif-containing 39)
- Dtl (denticleless E3 ubiquitin protein ligase adapter)
- Ccng1 (cyclin G1)
- Rpa2 (replication protein A2)
- Ccnd1 (cyclin D1)
- Brsk1 (BR serine/threonine kinase 1)
- Nop53 (NOP53 ribosome biogenesis factor)
- Dgkz (diacylglycerol kinase zeta)
- Babam1 (BRISC and BRCA1 A complex member 1)
- Cdkn1a (cyclin-dependent kinase inhibitor 1A)
- Mbd4 (methyl-CpG binding domain 4 DNA glycosylase)
- Eme1 (essential meiotic structure-specific endonuclease 1)
- Nek11 (NIMA-related kinase 11)
- Fbxo31 (F-box protein 31)
- Blm (BLM RecQ like helicase)
- Xpc (XPC complex subunit, DNA damage recognition and repair factor)
- Triap1 (TP53 regulated inhibitor of apoptosis 1)
- Foxo4 (forkhead box O4)
- Tp53 (tumor protein p53)
- Ier3 (immediate early response 3)
- Fzr1 (fizzy and cell division cycle 20 related 1)
- Cdk1 (cyclin-dependent kinase 1)
- Mbtps2 (membrane-bound transcription factor peptidase, site 2)
- Brsk2 (BR serine/threonine kinase 2)
- Rint1 (RAD50 interactor 1)
- Tsnax (translin-associated factor X)
- Cdc14b (cell division cycle 14B)
- C1h10orf90 (similar to human chromosome 10 open reading frame 90)
- Mbtps1 (membrane-bound transcription factor peptidase, site 1)
- Gigyf2 (GRB10 interacting GYF protein 2)
- Zfp830 (zinc finger protein 830)
- Brca1 (BRCA1, DNA repair associated)
- Mus81 (MUS81 structure-specific endonuclease subunit)

GO term: DNA damage checkpoint signaling
A signal transduction process that contributes to a DNA damage checkpoint.
Identifier: GO:0000077
Synonyms: DNA damage checkpoint; signal transduction involved in DNA damage checkpoint
Parent terms: is a DNA integrity checkpoint signaling; is a signal transduction in response to DNA damage
Child terms with annotated genes: mitotic DNA damage checkpoint signaling (71)
